# cell part (part 2 of 3)

Organism: Homo sapiens
Source: Harmonizome dataset LOCATE Curated Protein Localization Annotations
Set type: cellular component
Association: protein-cellular component associations from low-throughput or high-throughput protein localization assays
Measurement: association by data aggregation

Any constituent part of a cell, the basic structural and functional unit of all organisms. (Gene Ontology, GO_0044464)

Genes, continued:
NOP10, CNIH4, ZNF165, NEFL, BHLHE23, PCGF5, NDUFA2, CFAP46, PAFAH2, MPIG6B, RIDA, STRADB, GRPEL2, GCFC2, NFAM1, TCF7, HYOU1, TRIM14, LEPR, CLDN8, FXYD2, HNRNPF, PIGZ, TRPM7, ALOX5AP,
RNMT, CSRP3, MSMB, CBX5, SYS1, POLD3, SYN3, HS6ST3, TRIT1, FH, PDE7A, EPHB3, VKORC1L1, NCAM2, SLC24A1, FAM32A, DRC7, DPYD, STX6, MKRN3, ABCA7, SLC18A1, GPN3, NDRG4, KRT81,
MITF, AXIN1, IFT38, RPL7, SHOC2, PRKAA1, CUL3, PRCP, AQP7P2, B3GNT1, OGG1, CD9, PCDH12, BASP1, CCDC39, ELF5, LGALS3, NUP155, CRH, RTN4IP1, ELK1, BAZ1B, TRPC4, WDR77, EMCN,
WARS2, GNAI2, SLC4A4, NAGA, SLC25A20, COPB1, OR5B2, MRPL10, GKN1, CACNB2, CRIP2, CLDN18, SYK, RPS6KA1, TMEM14DP, DGKG, KIF20B, RABGGTA, NCAPH, FAM3A, SLC14A2, OR7G3, HMGCR, SLC6A8, WHRN,
SLC25A5, NAALADL1, MAPK8IP3, ZMYM2, NAP1L1, WDR33, MPRIP, PRDM8, ADAM10, PISD, CCL20, B3GALT4, P2RX2, NPTXR, UCHL3, USP9X, HOMER1, VBP1, VSIR, HSD3B7, CCHCR1, TSSK2, KRT19, EPHX2, KATNA1,
RGS6, SYN1, RPL13, SNAPC5, FSTL3, ARF2P, FZD3, TP53, PAX3, ASCC1, ESRP2, NRL, PTGFR, ATP5PO, KCNK4, CITED2, POLR2B, BCAS3, ASRGL1, RRP8, APOA5, ARFGAP1, KPNA1, BCL2, IRAK4,
CD81, INPP5K, FMO3, LRCH4, MSRB2, BRCC3, NOD1, SCRG1, PRKCH, DCC, IDI1, RBM39, SVIL, KMT2A, NHERF2, LZTS1, SLC38A4, DAZL, GNPAT, PDP1, C3, ZNF2, SLC22A1, CLEC1B, ADAM8,
SMARCD3, AKT1, GFM1, AEBP2, PCNX4, KMO, MED16, MAN1B1, ZNF589, MRPL54, NTSR2, CTTNBP2NL, IL17RA, MYSM1, ERGIC1, ACSM5, NVL, PDLIM5, OR52I1, DUSP13B, DLL3, EPHA5, PSMD7, PSMA4, CDC6,
FLCN, EFS, GNAI1, PAGE4, S100B, CLDN5, KRT3, UNC119, GASK1A, RPL6, IL17RC, BGLAP, RTEL1, AVP, CYP24A1, LOC441488, SLC7A10, PTF1A, MRPL24, DNAJB2, WBP1, PANK1, CAP1, PRRG3, PLXNA1,
IL31RA, PPM1A, TLX2, CLIC2, PWP2, FAAH, ADD3, EXOSC1, BDH2, PABPC3, UBA3, TRIM7, MYCBP2, TERF1, GPR25, ABCA2, DBNL, SLC1A3, ZNF680, ABCA12, RPL4, SIX4, LSM3, PHF19, MYEF2,
MOB2, TFIP11, CALU, PPP4R2, PSMC5, PDGFRA, SYTL2, OR51I2, ENO2, ABCG5, PSTPIP1, DPP9, TUBB3, PURB, M6PR, ABCB1, CDC23, CHRNE, H4C1, TLX1, MYL6, RTN1, ARID3A, XRCC1, ZNF816,
RAB2A, CD7, SHROOM3, ARHGAP26, CCNA1, ICA1, LMX1A, ATP5PF, XRCC6, MRE11, ACTR1B, MGA, SSX2IP, RRM1, PRRX1, LORICRIN, PHEX, WIPF2, IDS, PAX8, CCNDBP1, UBL4A, NHP2, PEX10, CASZ1,
ARAF, CDK8, CDK20, NR4A2, SV2C, BET1L, AMD1, ADGRE1, KLRA1P, UBL5, BMX, ZNF112, TMPRSS6, CLIC3, PRSS8, WWTR1, RCL1, TMEM8B, ZKSCAN3, BTAF1, CLK1, COL18A1, LIMA1, ZRANB2, PLK1,
PRSS33, MFSD8, ACTA2, ADSS1, CUL5, TAFA1, LOC101930241, DAPK1, UPK3A, VAPA, MEIG1, TBC1D3F, RNF14, TIMMDC1, GATA3, INTS2, SPRY3, POLK, SLC6A5, QARS, FOXJ3, ZRANB1, CENPK, LSG1, MTM1,
UBE2N, ITPR2, BAG2, GOLGA8A, FANCM, APLNR, ZBED4, IPO4, CDKN1A, VCPIP1, SNAI2, PEA15, MRPS30, EXOC1, MT3, CTTN, GFPT2, SNX18, CSF2RB, RNF216, KLF6, CELSR2, DNAJC10, MPG, ABCB8,
HNF1B, GSTM3, PPFIA1, NOP14, ZNF662, EGLN2, SRRM1, RPP14, ZNF622, SNUPN, MDFIC, DNTTIP1, GP1BA, GNGT2, OR5H6, PGRMC1, NCDN, RPL15, TPP2, CPT1B, CAST, DAP3, BRD1, MEN1, RGL4,
ZC3H7A, ACVRL1, PRKAB2, DDX3X, MRPS26, NAGPA, TLCD3A, THAP9, DDX39A, MCF2, SMYD2, MIOS, GTF2A2, NAA20, CHRNB2, SULT2A1, POLD2, VAX1, UACA, MAP1B, PAM16, KDM5C, MTX2, FOXA1, MELTF,
CNOT2, PPT1, GABRG2, SOX2, MKNK1, SLC25A31, RNF128, UBC, DVL2, MLXIPL, PDXK, ADH1B, KIF21A, ZMYM4, BRF2, ETNPPL, KIAA1191, SNRPB, NT5M, ZNF134, ASF1A, ZNF649, SLC35B1, HINT1, NBN,
SLC26A2, CALB2, GTPBP4, SSTR2, TMEM67, HIGD1A, NME2, NUP107, TAS2R9, DKC1, ORC3, RNF130, RHBDL1, PEBP4, OPLAH, MYO1F, GABRG1, GPR34, MALL, DDB2, SEL1L, ZNF684, BMP2K, PCDHA13, BCL11B,
ZFP91, OIP5, FRS3, KRT4, TSPAN9, ACOX2, STRN, ACSS2, NCAPD2, SERPINA5, MORC3, FAIM2, RALB, MARS1, RHOXF2, SCARF1, TREM2, ZNRF1, LIPC, PRPSAP1, CD52, CYLD, ITGB6, AFTPH, SYNJ2,
NRAS, PHF20, EXOC7, TIRAP, SP4, SOD2, NAB1, NCAPG, SEMA3B, PSRC1, TEN1, HERPUD1, SLC35A3, RNF115, GDAP1, CNGA4, PSME3, MMP9, HERC6, ZMPSTE24, AFG2A, KRT8, CTPS1, ZDHHC15, CHERP,
H2BC11, MKKS, AFMID, JAM3, POM121L9P, DPYSL4, FGFRL1, HYCC2, PNRC1, MAP3K14, IPO5, PPFIBP1, TUBA1B, SURF1, RB1CC1, OSTM1, KHDRBS2, TRIB3, DSG1, PTK2B, DGKQ, DLC1, P2RY1, ZPR1, MAP2K6,
GBP1, CD163L1, GLS2, TRPC3, HK1, MAPK6, UBE2E1, ALG9, CBX7, AIP, SLC6A3, PKN3, ECT2, TXK, AKT1S1, P2RX3, RBP2, IGF1, PHLDA1, MECR, CHST7, CBLC, PDCD7, LILRA6, HMGA2,
TRMU, AGAP3, TXNDC2, TPMT, PCDHA3, TOLLIP, SCAMP2, GORASP2, DTD1, VPS41, OR1E2, PAQR8, KLF9, RAB31, MAP4, SLC4A2, LIN9, MSN, STMN2, PHACTR1, PDP2, NDN, PRIM2, TOM1L1, CYB5B,
DGCR6, RALA, MAB21L1, BRSK2, SLC49A4, SLA, NDRG1, SIN3A, SGPL1, TENM4, ABLIM3, DLGAP5, RND3, ESF1, F9, SPIRE1, MIDN, IFITM3, CDK2, TIMM8A, SLC25A2, SOX15, PRKDC, SPATS2L, WDR48,
BNIP2, BUB1B, TNFRSF1A, RIN1, ATP10A, LHX1, CYB5R3, FKTN, GTF2H5, GSDMA, PRKX, CTNS, SLC36A1, CCN1, SPCS3, ID1, JUN, ATP11B, PLPBP, GZMB, ZC3HAV1, SNRPB2, SMC4, POLR3E, FIGLA,
OTOF, VOPP1, COX5A, RCN1, HES2, C1QTNF7, FGF18, ARRB2, CRY1, SSR3, MUL1, OR52A4P, CRYAA, ZNF781, ATP6V0A4, KRABD3, SH3GL1, CLDN2, GDI1, NUP188, ARHGEF2, PDE3A, SLC4A5, SLCO4A1, CRTC2,
COX16, SERPINB1, BZW2, LCORL, SURF4, ACTN1, CD40, STAG1, IKZF4, S100A10, VPS18, TRIOBP, GUCY2D, PEDS1-UBE2V1, NEDD4L, MAGED1, AGMAT, ZNF432, ACAD11, STARD13, ACSL4, KPNA3, GSTA5, PCM1, TFAP2C,
ALKBH1, ISG20L2, DUSP7, AP4E1, PRDM16, SH2D5, RASL10A, ZNF219, DAPK2, EDEM3, GSTM1, PFKFB2, SSR2, HASPIN, ARL6IP5, IL13RA2, PSPC1, ATF1, ZNF232, SBDS, GPR143, ZNF217, CFAP91, HABP4, OLA1,
SP110, GALNT10, PRDX5, RRAGA, RBBP6, TLR1, CD1A, TSC22D1, ZFP3, SLC30A6, CCN5, TUBGCP6, DMXL2, HLA-DQA1, TCEAL1, ZNF157, TRIM62, KHDRBS1, H1-4, RGS16, GNAT2, HRH1, RSAD2, SLC3A2, NFATC2,
SLC38A3, CCNB1, ING1, KCNA1, NKX2-8, DAZAP1, LY96, GPR137B, GPRASP2, FSCN2, MYBL1, GCK, STRN4, ENTPD7, NRG1, HSP90B1, PUM2, TIGAR, BOLL, MSMO1, MTMR4, HUS1, TBL1XR1, LUZP4, ACOT12,
PTPRB, SPTAN1, RAB11FIP3, PWWP2B, RGMB, HK2, DNMT3B, P4HA2, ATP2A3, SYTL5, CDCA8, SIM1, CYP7B1, KCNA10, SYNPO2, TNFSF13, SF3A3, FBXO21, FUT9, COL6A1, ADORA1, NIPBL, TRPM5, KIF13A, KSR1,
GFRA4, XIAP, MRPS34, B4GALNT1, DAZ4, ATF7IP, CRNKL1, CD82, TRIO, PMP2, LATS1, DTD2, FOXD4, SV2B, ACE2, KIF9, ZNF576, AFF4, HAL, CHURC1, IKZF1, ICAM2, SPIN2A, SLCO4C1, MAFB,
EXOSC2, RIN2, ZFR, TIMM10B, PCDHB16, TCP1, GCNT3, TBXA2R, TMOD2, CD8A, NPAS2, CAPN2, TFAP2B, TSPY3, GOLGA6B, SEMA6C, SRGN, UTP25, TOPBP1, PMS2P2, H1-10, HSF2BP, OR9G1, SIL1, STON1,
RAB3GAP2, ZNF239, NARS1, DUX4L1, ZNF14, TXN, PLCB2, HIP1R, S1PR1, NET1, CDS2, S100A13, APIP, SLC30A5, PPP1R8, F3, CNBP, RPL27A, SOX17, SDC4, ZNF527, CNOT1, DNPEP, AKIP1, VPS33A,
MC5R, GJA5, SLC5A6, ANXA10, SPINT2, MAP3K8, MTOR, EMG1, GNE, PLEKHA2, PRKACA, GRB7, ZNF407, SRP72, C6orf62, SLC60A2, PMS2, CLEC12A, ERAP2, GADD45G, CCT7, AUP1, MYPN, PKM, ACER3,
INCA1, TRPS1, VSIG10, FECH, CTSW, PSMD11, ALS2, NPIPA1, LTA, CNDP2, SULT1A1, HSD17B6, NR2C2, GADD45B, CFAP263, TGFBR2, ANKS1A, HS6ST1, LSM7, SLC25A40, HRAS, BIRC8, GFI1, PPAT, POP5,
XRCC4, CENPU, ZSCAN20, SWAP70, HSBP1, ATG4D, NUP50, TRIM31, NOTCH3, IGF2BP3, SF3A2, SHB, HNRNPU, RGN, ADGRB2, FLOT2, NPRL2, THRSP, GDPGP1, ARSG, GTF3C3, UTS2, RNF34, NMNAT3, ACYP2,
RPA3, CLIC4, OPCML, VSIG4, DNM1L, SOD3, AGO1, HDAC3, GSX2, HERC4, PHACTR3, ZNF804B, SULT1A2, ABCC5, GABARAPL2, POLH, OTP, SLC33A1, JRKL, SPPL2A, NPBWR2, GALR1, NEDD8, RAB26, NXN,
PCDHA12, FHDC1, SACM1L, KRTAP4-1, EEF1E1, GTF3C2, ACTR10, LMBR1, ASAP1, TBXAS1, ZNF226, STEAP1, SARS1, ITGA6, AIFM1, MERTK, CTSV, ANXA4, INVS, WASF1, TADA1, PPP1R13B, GRIPAP1, GPA33, DPP8,
MYO16, POLR3D, ANKRD13C, CHRNB3, FUT4, GLI3, KCNC3, RAI1, GPRC5C, SERBP1, SFXN3, KCNA5, TIAL1, THOC3, B3GALT1, HSH2D, RPTOR, GOLPH3L, EIF3L, EIF2D, SCNM1, FBXL2, KCNAB1, UNCX, APC,
FZD1, AP4B1, LRRC10, YLPM1, MCC, RUFY1, GOLPH3, IPMK, EPHA4, PREX2, MCM3, GSC2, SPTBN1, CXXC4, BICD2, PLA2G15, APOBEC1, THAP11, DZIP1, NR3C1, APBB1, ISG15, RUNX3, MTREX, HAS2,
PRPF40A, RAD50, ZKSCAN7, NOP56, CD2, OAS1, CD83, TAX1BP3, MED13, DTL, PTPRM, ADIG, AGBL2, TNFRSF18, HLA-DRB5, PITPNA, FOXRED1, CDC16, VNN2, PRRC2A, NSA2, BEX3, COG5, H4C16, CBFB,
E2F5, LARGE1, RASSF9, TWF1, MBD5, PTPRD, UCK2, MPC2, RABEP1, ZNF341, RBFOX1, SPIN2B, ZDHHC17, WDR44, LSM6, RHCG, AQP4, LEMD3, BIN3, NRXN2, MARCHF4, DEPP1, SLX9P1, DDX31, PDIA2,
KLHL7, TKTL2, NCKAP1, RWDD3, ABCC4, CXXC1, TMEM14B, CHEK2, SEPTIN5, KBTBD8, GALNT6, TSHR, SCN1B, DYNC2LI1, RAB1A, ADGRL1, NCOA5, AKAP17A, REV1, RARG, CDYL, STK4, MT4, LILRA5, SNX9,
TAB1, HMBS, CES1, ZNF354B, ZFYVE28, BRF1, ZNF702P, FOXE3, GABPB1, CDK11B, ETV6, STRBP, NFIA, YAP1, IVL, HLA-DPB1, TRIP13, ZNF524, THOC5, SMC3, SLC27A2, CTDSPL, KAT6B, STRADA, FOXP2,
TXNDC17, MED14, KCNA6, MLLT1, RORC, SRR, PCDHA6, DOCK1, ZNF236, NLRC4, HEXA, TUBGCP2, CHAMP1, RP1, NPEPPS, MRPL16, PTPN6, PTRH2, ZCCHC4, C1GALT1C1, MLLT6, S100A8, NREP, PRDM2, ACSM3,
CREBL2, BAG1, HLA-E, ADAR, CC2D1A, STK35, FBXO30, TMLHE, NPSR1, SEMA4B, ITGB4, GRIK3, ZNF491, PLA2G4F, TCF19, LHB, YWHAG, BDNF, PPM1B, HSFY2, GEMIN5, CLGN, NGB, PMEL, SDK2,
CNKSR1, FTCD, APOC1, CALB1, ZNF713, CD300E, FDFT1, MED28, RNF38, AKAP10, PRKG1, GRB10, SLFN11, PI4K2A, RRAS2, SLC9A7, MMP14, CYP21A2, GOT1L1, CLCA1, EIF2AK1, NFKBIE, NUDT1, NFX1, CASP8,
ANXA13, GRB14, SLC25A53, ABCA5, FBXW11, OR3A3, ATG9A, CFL2, MAFA, ZNF669, PCNT, PIPOX, KCNS2, SLC25A21, GPAA1, IRAK1, HLA-G, CDH24, STK17A, SALL1, RAB35, MYBBP1A, ANK2, HOXA9, PDK3,
LTB4R, EYA2, TLR10, VPS37A, FYRD1, HMGB3, HNRNPL, EXOSC3, KCNK1, MBD3L1, ADRM1, CHAT, AJAP1, IVD, KLHL27, OR51Q1, CKM, RILP, NLRP3, SPCS2, CSNK1A1, RXRG, GRPR, B4GALT1, CDC25A,
POLN, CYP11A1, VDAC2, GPR146, BHLHA15, NTSR1, GOLIM4, POLR1D, SLC11A2, GGA1, KIF18A, RND2, PSMB2, EHD3, SIAH2, FN3KRP, PEX5L, ACO1, PRDM10, ESPN, PKIA, HPS3, SLC45A2, HMGN3, PLN,
RBM27, ZP3, PMM2, MICA, CSRP1, PPP2R3A, DLG4, ROR2, FCER1A, PIDD1, ACY1, BAG4, MED21, TEAD3, RLBP1, VIM, CMSS1, OLFM1, GOLGA4, CTSS, CDKL3, MTPN, ANPEP, HMOX1, PTGS2,
CEBPD, POMT2, ZNF75A, APPBP2, WNK4, WARS1, ETHE1, POLG, STAT6, RAB36, ZNF253, GML, FRAT1, TAF7, OR52E4, TMPRSS9, BHMT2, CDK19, SYN2, CERS6, FOXP3, DRG1, SNRNP35, MTHFD2, NCS1,
ERG, PRC1, TLE6, MTIF3, CDH3, PCDH18, WFS1, MRPS2, ZFP69, ITPKA, VCX3A, PEX11A, ABCC2, TAGLN3, PLCB3, RPA1, SLC12A6, DDX27, PRDM11, DBF4, NPTX2, FBF1, SCARB2, NFYA, CD200,
RIPK3, ADGRB3, BCL7C, SMPX, CYP4Z1, ZHX2, PBX4, SYCP2, JPT2, GABRA5, DDT, ZBTB26, PEMT, PTPRO, MAN1C1, IRAK2, LRP12, H2AB1, FAM223A, NEFM, ADH6, CORO2B, LTC4S, PHLPP1, KCNG3,
GLOD4, KDM2A, AP1S2, KDM6A, TOE1, ERN2, SDCBP, GLIPR2, MRPL13, PIK3CG, IFI27, CLIP2, IGFBP3, RBM17, IRF1, GHR, ZNF419, KLF12, MAP3K5, VHL, GCLC, GK, SPESP1, RBSN, NUP42,
PKD2L1, FN1, NEK6, GIT2, DNAH5, HOXB2, RPLP0, ZBTB14, OR2G2, ZMYM3, ZNF567, ATP5MJ, E2F3, SLMAP, B4GALT4, MSR1, PPARG, SCMH1, CACNA1E, GNAT1, DUX4L17, FUS, ATP1A4, TMEM50A, OTOG,
ELK4, GRHL1, BLTP3B, SAMD12, TLE3, ZNF263, DEFB126, CDX2, MAP2K3, PPP6R3, BET1, CELF5, PLIN3, GJB4, CAMK1D, TRAPPC10, OSBPL9, UGT2B17, AP4M1, CLN3, TPGS1, ATAD3B, TTC8, ASB2, PDGFRL,
BCR, CLCA2, ACP2, MRPS27, KLHL20, MAPKAP1, CEACAM1, LY6G5B, MAPK13, GATD3, MRPS21, TLR3, SUV39H2, MMP23B, LCP2, PI4K2B, ELAVL1, TMEM187, HAT1, ACYP1, COPS3, FGG, SSRP1, EIF4E, RAP2B,
SDHC, CAMK2A, HPN, FMC1-LUC7L2, SLC25A37, CAPSL, LACTB, PEX16, HLA-DRA, SDC3, NTHL1, CCNQ, SNX12, ATP6V1G3, HLCS, PRPF4, SCRIB, NELFB, DPP10, SLF1, SNRPD1, CNGA1, CLN6, PLEKHA3, ADCY9,
TMEM50B, DKK3, FLT1, TBC1D1, VAPB, PRPH, KAT8, NRP1, EXOSC5, ECHS1, ETV3, LMO7, SPATA6, CREB3L3, GALNT1, DSC2, SYT16, ANXA6, MIER1, OR51S1, GPR65, UBE2U, EOMES, CRYBB1, RLN2,
SLC12A8, TRIM50, CLEC1A, AQP9, KIF22, PADI1, PCDH1, TMPRSS2, RRP12, WASF2, PDS5B, MAPK14, EXOSC9, PES1, SERPINH1, CNNM2, MYH6, FLNA, ERBB4, MTMR9, GLTP, ZCCHC17, LPP, NME5, ZBTB7B,
DIXDC1, UNC50, RAB4A, ARL6IP1, RRP7A, SLC22A6, CDIPT, UGT2A1, FOXJ2, FOXF1, RAB40C, PARVB, ORC2, HPRT1, CRTC1, B3GALNT2, DDX24, LDB2, IRF2, TTN, NCF1, PPP1R14B, IDUA, MIS12, PIM3,
PRKRIP1, E2F1, REXO1, TSN, HIVEP1, ALPK3, THSD1, NEK8, BCAS4, DNAJC30, CPNE3, SLC30A7, RECQL4, KLK9, XAB2, CTCFL, BCL2L2, FANCC, ARL13B, BACC1, ZNF358, RBM14-RBM4, TAL2, SOX13, ZNF410,
HMGA1, BUB1, HAO2, CD58, PPP2R5D, PTPRG, FBXL4, ZMAT3, LAMP1, DEFA5, NPAS3, PDZD4, ZNF394, KLRC4, KRT23, TGFBI, PTPN18, SLC35C1, TSPO, LRP1B, FLVCR1, PDIA4, ZFHX3, UCHL1, CDKN2A,
PEDS1, LCN2, CEP131, SEPTIN6, KDM5A, SGPP1, DAD1, CA1, ITGA10, PUM1, EPN2, PEX14, VRK3, ELP3, EXT1, H3C15, ROCK1, ATN1, ZGPAT, SON, APOL6, RARS1, MPO, VCX2, ZC3HC1,
CLEC6A, CLSTN2, FABP2, FRMPD4, SCN3A, KPNA5, RNF114, RFXAP, ODF1, MRPS9, RCOR1, SNAPC2, PRKCSH, HIC1, EIF3J, QDPR, SEC61G, IL18RAP, RASA4, CDC25B, FAR1, RBMY1F, IRF5, OR52A5, LRIG2,
SLC39A8, OPN4, KRT15, DMC1, ICAM3, PCMT1, CORO1C, B3GLCT, ACSBG1, NAT2, ADNP2, NANOG, PCSK2, ZNF740, RUVBL2, MYH10, CCNL1, CLU, SUPT5H, LTB4R2, MGAT4D, PTN, VPS52, CEP97, ZFP36,
UBE2A, ING2, SLC10A3, SENP1, BRD2, CFL1, XPO7, ST8SIA3, L3MBTL2, HCK, RNF123, VDR, PDIA3, ZNF26, CSF1, ITGAL, IKBKE, PDCD2, ACTRT2, CMAS, PSME4, AK1, TH, TCF20, TPSAB1,
RAB3C, FBXO2, THY1, RPL28, GRK1, KIF1A, CAV2, MAP4K4, POLG2, TRPM2, TAF5, RPS18, CYP2D6, S1PR3, SEC11C, AS3MT, PDCD6, CD24, CDK14, CA12, F13B, GPHN, ATG12, ITPR3, SAR1B,
PSME2, RBPJL, DEAF1, HCN1, OR13H1, FGF22, DSE, AWAT1, PPP2R5A, LYPLA1, RDH12, PRDM9, TIMCC, GAL3ST4, OVOL1, CS, DEFB1, ZNF594, TRPA1, MAGI3, BRMS1L, STC1, ZNF423, PPM1D, TNNI1,
XPNPEP1, GOT2, FERMT2, HLA-A, ACTL6B, PMS1, AOX1, H2AX, LYZL2, NRBF2, MED22, TOMM34, MPP1, PPP4R1, TOMM22, PHYH, ISL1, SET, SLITRK1, FUT3, SAFB2, PLEKHF2, SNRNP70, TNFSF9, OSR2,
H2BC15, HNRNPR, ASF1B, MLH3, ANKRD2, TXNL4A, MAGT1, KATNB1, MAML1, CHP1, PRDM5, MX1, ST3GAL2, CBS, ADAMTS1, CLDN16, SALL4, GIT1, MAPK8IP1, BTG2, SMARCE1, SCG5, GBF1, OR2T8, MTA1,
CARD10, GAB2, PPP4R3B, SYT3, ROBO4, ECSIT, CMTM6, DMRT2, CPNE4, MYCN, MAPK7, ZIC5, SLITRK3, PLXNB1, SRD5A2, OR2C1, SOX3, LPIN2, DNM1, CDC42EP1, IREB2, HOXC5, UBD, EBF1, RANGAP1,
NCOA7, PMF1-BGLAP, RNF19A, DDX1, VIP, FGFR1, SERINC1, TUBB2A, CTCF, VPS13D, ACOX1, ARMC2, DDAH2, ABCB10, PLPP1, SNCAIP, TBX2, CD99L2, MS4A3, DUSP11, SEC14L4, USP25, IL6ST, FSD1, E2F6,
PLEKHN1, ITPA, GDE1, TSPYL1, ATXN1, SLC12A9, ZNF276, RAB11FIP2, ZNF853, FOLR1, FPGS, SNN, PABPC5, N4BP3, PACS2, PTK7, COQ4, ARHGDIB, NANOS1, ZNF414, MRPS14, UBE2D2, IDH2, DDX21, HCRTR1,
SLC67A1, ZNF763, DPAGT1, SLC7A8, PHKA1, KLK13, ELMO1, UCP2, FCF1, PRMT5, PPAN, EP400, OR52N4, CENPE, DNAJB5, ATXN3, PPP2R5B, PRKY, CAPN15, ROGDI, FRA10AC1, CCT2, HLA-DMB, TUFM, KPNA6,
GOLM1, POP7, LRPAP1, MOB3A, CASP1, ABCC6, ESS2, OAT, CARD9, KISS1R, CHRNA7, TUBB, MANBA, MCOLN1, SLC16A4, RNF6, IRF9, TRIP4, PENK, BTBD7, SLC26A8, TXLNB, MOXD1, ATP5F1C, AGPAT3,
HTR7, AGBL5, UBAP1, SGK1, SBF2, ABCB4, FRZB, DDX17, NLRP1, BGN, NACC1, ALDH9A1, CD19, HUWE1, LGALS8, NAA15, CIDEB, ADI1, YKT6, COX6C, STOML3, ARPC4, INO80, SYNCRIP, MCHR1,
LSM8, NLE1, RPF1, MORN4, SP140L, TUBA4A, UGT1A3, DAAM1, PMAIP1, STX8, NSD1, RTP4, ALOX5, ZNF621, CNN3, HNRNPH3, CDCA7L, HYAL2, MGAT2, GMFB, RTL6, PDCD6IP, ALMS1, NOMO1, OSBPL10,
ZNF81, ZCCHC7, MBP, AIPL1, CSDE1, PGAP3, SLC6A7, KYAT1, FOXL2, CABP1, CYP2C9, FRS2, DTX3, ZMYND10, FOXC2, AHI1, CACNB4, PRKCD, RANBP9, BCAN, RBM48, GLIS1, BARD1, CRHR1, ARPP19,
ICOSLG, VAMP8, FKBP5, PPIF, RBPJ, MS4A2, YIF1A, TNFRSF9, GSTA2, CD68, RNF5, ACAA2, IFNLR1, SSX9P, UTP14C, YIPF2, COPS6, MTRF1L, BCAS2, GEM, GJA1, PRPF6, TRAF6, SYPL2, NUCB1,
CORO7, SP8, SLC6A2, ACACB, ATG10, LRRC25, CCDC9, H2AB2, DHX37, LAT, HNRNPAB, PATJ, XPOT, FUT7, MYO1D, SEC23B, CYP17A1, NPM2, EMD, STX4, CREG1, AP3S1, AKR1C1, TGM2, MLF1,
ARHGAP45, POTEE, ANK1, SLC39A7, ACKR2, TOP2A, SPG7, CLDN4, SLC29A2, CCDC3, TIPARP, DOK2, NR2E3, BBS1, OXA1L, CNOT7, SPATC1, KAT14, BCKDK, KLF4, IP6K2, KIF1C, CHIC2, ESRRG, SUPT4H1,
FAT1, TRIP6, OPA3, IGFBP7, DERL3, HNRNPA1, COG6, LAIR1, KIT, AMOT, ROS1, ZFYVE16, DCK, SLC19A2, SYNE2, UHRF2, ABCA1, XPO4, BIRC2, SIGIRR, EIF4ENIF1, MSI1, IRF2BP2, SLC39A14, EIF4EBP3,
ST6GAL1, SAC3D1, CASP8AP2, PFN1, ATP12A, MCM4, ACOX3, EGFR, HEATR1, DIO1, PLXNA2, HOXA11, RPL26, TMUB2, ZNF566, HCFC1, NEIL1, PDPK1, CEBPB, PER2, BAZ2A, CD96, HDHD2, MTO1, PBX1,
AGTR1, PEX13, NHS, SLC8A3, ALYREF, TAF8, OPHN1, MAG, DDX19B, TNPO1, CNGA2, KLHL1, PECAM1, GTPBP2, B3GNT7, CA7, SLC12A2, NT5C1B-RDH14, CLUH, SNRK, SOX21, TSEN2, ENTPD6, NUDT2, BRPF1,
IRX5, CASP7, DNTT, CASP6, SNTB1, STAMBP, SPEF2, GSPT1, SUGT1, KCNC2, CADPS, EIF3D, TOR1AIP1, ADIPOR1, CP, ANKRD23, ATP5PB, NECTIN4, B3GNT2, CDKN1C, PRP4K, PRKCE, H2BC17, KLF8, ZNF780A,
NRIP2, NECTIN2, BCL6B, FASN, ABCD1, HAND2, SPAG5, DUX4L8, COIL, IL16, ST3GAL1, ASPH, LYST, UBE3A, CLCN1, DMTF1, THAP6, CNOT4, RASGRP2, TMEM115, ADGRL4, IFIT1, PTEN, MRPS35, CADPS2,
SEZ6L2, MINPP1, FAM186B, HPCA, ARHGEF6, NLGN1, STAB1, VEZF1, ACAT2, TMEM117, TACC3, CLCNKB, EPX, RFC5, MRPL43, AKR1C4, PRKCA, ZNF189, DYNC2H1, ACSL5, PPM1F, PHF3, MRPL34, FBXL18, RGS10,
B4GALT3, ARHGAP39, TAS2R7, GBA1, CDK9, SFXN1, EXOC8, DBI, GTPBP1, ASXL1, DEFA6, CAMK4, SLC2A4, GRIN2B, NAP1L3, BTF3, ARHGEF9, REXO4, ADCY2, CDK2AP1, HS2ST1, RPSA, SEMA4A, FGF14, NSG2,
NFU1, CELF2, NAV3, MSI2, KLF11, EIF4G1, POU6F1, PPP2R2D, ASTN1, ZNF160, DHCR7, MAD2L1BP, MBNL2, SCYL3, NSUN2, DCP2, CTNNA1, BRIX1, CD34, CACNG6, TNFRSF6B, NEK1, SOX7, SOAT2, KCNMB1,
GJB2, PUS7L, AIRE, PTGS1, FAM133B, SMN1, ARPP21, AARS1, CCDC17, UMOD, ZNF526, NBR1, SPOUT1, ZBTB18, MDH2, MTMR3, MLLT10, MRC1, LDLR, NDUFB1, RBMY1E, DTNA, PBX3, DBN1, UMPS,
MARCHF2, SORBS2, SNAP25, PLSCR3, TUBGCP4, BTBD10, GYPB, SELE, EIF3A, SRPK1, RANBP2, APP, PARP1, CRHR2, UGT2B10, RAB6C, ING3, PIN1, AKR1A1, AKR7A2, ZNF12, TACC2, PSMA2, DISP1, CKAP5,
ALPI, ADPRH, SLC6A6, NUAK2, ESRP1, ALX3, BRCA1, SIRT3, RNF141, GJB6, SLCO1B3, EYA1, JTB, USP49, TAL1, ZNF398, SERPINA1, CREBBP, CCNT2, CMA1, ERH, GALNT12, GNS, PAWR, VRK2,
WAS, ETFB, NKX2-3, MOB1B, LAMTOR2, PLOD2, MAMDC2, SULT4A1, MOGS, GRID2, STX7, ATXN2L, DCT, HIF3A, BATF, ESM1, OR56A1, MGAT3, ACTC1, SLC46A2, SCN2B, FGFR3, ATP5ME, TRIM37, DCHS1,
NUTM1, ADSL, DOCK8, ATG7, RAD51C, CACNA1H, ITGB5, SS18L1, CACNG3, FMN1, GOSR2, PDZRN4, LAMP2, LGALS9, RDH14, NDUFAB1, BCL2L10, DGLUCY, FSCB, MSANTD4, KAT2B, HOXC10, SNRNP200, XDH, MAP2K5,
CPNE5, UBA2, STUM, CPNE1, BOK, BIK, ACER2, ABCB9, RCAN1, CEP250, HPS5, VAMP3, MDK, ACTL9, SGSM3, HAO1, OXSM, TFDP3, GAPDH, DCP1B, AP2A2, ADAM11, ZNF141, GIMAP5, TMC2,
RFC3, PRR13, ZNF620, SUZ12, CAMKV, SLC1A5, CSPG4, SEMG2, TACR1, PRKCZ, XPNPEP2, CDC73, HTR4, NR1I3, PLAUR, XRN2, NUP54, TMEM243, CD3E, FUT5, MRPS23, ITGB1, NPR2, TUT4, AGR3,
NCOR1, CCNH, DUOXA1, CSTF2T, NHLRC1, HAS3, ZNF652, TRAPPC11, MMP2, CTNND2, TAOK2, SLC22A16, TUT7, HAUS1, HERC3, SNX1, SSX2, ATP13A4, FAM194C, HEY1, CCNF, LCLAT1, PAICS, RAB1B, SSX3,
ADH5, OR13D1, ZNF273, DPP6, ZNF79, ETV5, MYO10, CSTB, ATF6B, AKNA, LCOR, SKIC2, CDH13, ITGA2, SMG1, FCGR2A, TRMT1L, DDX6, MAST3, SLC25A11, PAOX, ZNF8, WTAP, ZIC4, POLR2E,
GGH, CTNNB1, PALM, MLYCD, SMAD6, HES7, ITCH, INTS7, SERTAD1, SLC26A5, CCL1, PI4KB, ITGA9, H1-6, GBP4, GPC2, NDUFA7, LTBR, CRKL, VSNL1, VGLL4, MSH5, KCNA3, SYT11, CXCR5,
DUT, CDC14A, FCGR2B, HMG20A, TDP1, SYNGAP1, KCNC4, PCBD1, KCNIP1, APBB2, MYRIP, STRAP, DCLRE1A, OAS2, GAS2L1, ALDH1A3, NEFH, ZIC3, MSH3, SPTLC2, SRP19, AFDN, CHRM2, CITED1, ZSCAN2,
DMAP1, RIPK1, RANGRF, RAB11FIP5, MRPL39, PCDHGA11, IFT122, ADCY6, HNRNPM, EIF2B2, ACADSB, RPL18, EXT2, CST1, MCTS1, BAIAP3, HSD17B12, MCM5, CEBPA, ZNF320, RBP4, SULT1C3, SAMSN1, BRD3, HEPH,
NPHS1, DNMBP, LANCL2, CARD11, IFNGR1, HNRNPA0, GBP3, GPRASP1, TJP2, ZNF136, KLRB1, SSH3, SYT2, ALDH1B1, PPP1CC, MYO1B, GRIK5, FOXO4, SERPINB10, DNAH3, GRIA1, TP53I3, SLC7A7, SENP7, VWA5B2,
UGT2B4, RPS23, NFYB, ONECUT2, PTGER3, SSPN, CYP2C19, TULP4, SEPTIN10, HSF1, OR52E8, PIK3AP1, WEE1, SLC35G2, PSMA3, PRICKLE1, RNF112, COX4I1, MARCHF9, CEBPG, SIPA1, CGB3, SCFD1, HTRA2, NRXN1,
FLRT3, GSTM5, TGM1, CCNE1, HMGXB4, JAZF1, CIB2, GSTZ1, CLDN9, SHFL, ZNF211, ST8SIA1, MRPL48, RAD23A, PIP5K1A, NFATC3, IFI16, CDC123, CDCA7, STIM2, PDZD2, NELFE, CCT5, RSL1D1, NOS3,
CRX, SCRN1, SLC40A1, CEBPE, LGALS4, VRTN, CAPRIN2, CD74, BANF2, FURIN, ST6GALNAC4, ARHGEF11, TGM3, SLIT2, CADM3, ATG16L1, BRMS1, GDA, UPF1, FLVCR2, CD63, PIAS2, NELFA, MYL4, ZNF74,
MAFF, SKI, RAC2, PSMD14, YWHAB, OGFOD2, CLEC5A, RNASE4, ACSL3, PLK3, BRD8, RCOR3, PER1, CRIPT, ZNF445, CRLF2, PCDHA9, MYBL2, CPSF1, EMSY, ERCC4, HOMER3, HLA-C, TM4SF5, OR5AR1,
TERT, CACNA1C, MTFR1L, GPR37, MRNIP, HIBADH, NAAA, CCNC, SNX13, DHRS1, NUBP1, PSMD8, SERPINA3, NFIC, CCT3, PHOX2A, ZNF646, IARS2, ADGRG2, NPHP1, TPT1, FHL2, ISCU, ANKRD17, CARM1,
POLR2G, ADGRE5, PKN1, PCP2, RANBP1, BNIP3L, DNAJC3, CCDC59, SHPK, IFITM1, MAP7, AP1S1, CPT2, SMPD2, SLC7A1, SGCE, DROSHA, SLC23A2, HPS4, PSMB8, MYC, ECI2, SDC2, ABCE1, MED25,
JKAMP, CD27, RDH8, ASCL2, RARA, FBXO5, GRM6, BLZF1, ZNF501, MTFR1, SLCO1B1, DGKB, MC1R, DNASE1L2, TNFRSF13C, SGCG, SNX7, SEC23A, PDCD5, UBE2K, MAMDC4, PDE4DIP, ZSWIM3, HDGF, BPTF,
SSTR3, BCAS1, ANKH, KCNJ6, MIEF1, PPP4C, SAFB, RARB, AGPAT5, GRM7, PSMC4, FANCD2, TMED3, MAP1A, SCO2, ALG1, GJA8, SERF2, HTR3A, ANXA5, GLB1, ST14, NR2F1, HRH4, PDK4,
MUC2, MFGE8, MRPS33, NARF, PGRMC2, GFRA2, ALDH3A2, NOS2, FGFR4, PDE4D, MYO7B, SCD, MYO9B, EXOC6, IFIT2, GZMA, MAF1, SUMO2, TAF2, PLK2, EPS15, SH3KBP1, ETFA, H3C1, MGAT5,
TMSB4Y, MAML3, PER3, EPB42, ZNF174, CAPN1, DGUOK, CTSG, COPA, DNAJC6, CHGA, USF2, ANXA1, PATL1, ENDOU, TAPBP, ARFRP1, CNNM1, DDX28, BSPRY, RNF4, CHN2, ANAPC11, CYP19A1, MAN1A2,
SRSF6, NIT2, A1CF, ABCG2, HDAC9, CDKN2C, POLR2L, CCNB2, HSP90AA1, ZNF506, MAML2, PARL, ZBTB5, NUF2, SRSF8, DVL1, ACTL7B, RASIP1, EIF1B, AIFM2, ANKHD1, FANCA, CTLA4, CUX2, GNAQ,
PLAG1, MSH2, TRIM73, ASZ1, SLC25A30, ZMYND12, CAVIN2, UNC5B, TAB2, ADGRG1, OR2H2, GNG12, NDUFA6, MSLN, NOL12, BCAR1, NUP153, ERLIN1, UGT2B11, ASGR2, E2F4, PILRA, ZNF518B, SHPRH, EIF2B4,
INPP4B, FNBP1, CSNK1A1L, PDIA5, MPV17L, ACVR2B, FOLR3, MYO3A, NDFIP1, CDY2B, GRM3, RELB, RELN, CHD1L, UGT1A1, PTBP3, EPM2A, ATP5MF, IL6R, IQUB, CYFIP1, IL15RA, RBM22, STARD5, PSME1,
CDK3, JRK, NDUFA10, CHL1, ZCCHC2, ALX4, ZNF37A, CNP, CTNND1, TUBD1, SLC34A2, CARS1, PPT2, S100A7, ACD, NT5C2, DFFB, BAMBI, RBX1, AVPR1B, GP5, ETS1, TERF2IP, VASP, SLAMF1,
ADCY4, ERBB3, BUD31, ZNF483, ATP10D, CACNG7, CHST3, MARCHF8, DYRK2, HS3ST2, MAP3K3, DEPTOR, NAGS, GTF2A1L, NCOR2, BARX2, UNKL, SLCO3A1, STAP2, TCTN3, RMDN3, TSC1, RPL36A, DNPH1, GPATCH4,
DDX52, PLEC, LRRN3, RGS8, PCDHB8, LPIN1, APOL3, MRPS15, F11R, FUT8, DIRAS1, CAPZA1, KRT1, CYB561, PEX11G, MYOF, CDKN2D, PIKFYVE, POLR2K, AVPR1A, AMPD1, HOXC4, BANF1, TRNT1, SNRPD2

Link: http://locate.imb.uq.edu.au/searchpages/HumanGO:0044464.shtml
